Organism: Homo sapiens
Source: Enrichr library lncHUB lncRNA Co-Expression
Set type: genes whose expression correlates most with the named gene across public RNA-seq samples
Resource: https://amp.pharm.mssm.edu/lnchub/

Genes (100):
- ZFHX4 (zinc finger homeobox 4)
- ZCCHC3 (zinc finger CCHC-type containing 3)
- MDFI (MyoD family inhibitor)
- S1PR2 (sphingosine-1-phosphate receptor 2)
- KERA (keratocan)
- HOXD13 (homeobox D13)
- MEST (mesoderm specific transcript)
- MKX (mohawk homeobox)
- CBFB (core-binding factor subunit beta)
- HLX (H2.0 like homeobox)
- ADAMTS3 (ADAM metallopeptidase with thrombospondin type 1 motif 3)
- ALX3 (ALX homeobox 3)
- OLFML3 (olfactomedin like 3)
- ARHGAP19 (Rho GTPase activating protein 19)
- GOLGA8G (golgin A8 family member G)
- SPRY4 (sprouty RTK signaling antagonist 4)
- PDE7B (phosphodiesterase 7B)
- CACNA1G (calcium voltage-gated channel subunit alpha1 G)
- GABRR1 (gamma-aminobutyric acid type A receptor subunit rho1)
- VIT (vitrin)
- NRN1 (neuritin 1)
- EBF1 (EBF transcription factor 1)
- KCNK2 (potassium two pore domain channel subfamily K member 2)
- CCDC144NL (CCDC144A N-terminal like (pseudogene))
- DCHS2 (dachsous cadherin-related 2)
- SPRY2 (sprouty RTK signaling antagonist 2)
- PRSS35 (serine protease 35)
- FAT3 (FAT atypical cadherin 3)
- PIMREG (PICALM interacting mitotic regulator)
- BARHL2 (BarH like homeobox 2)
- RFLNB (refilin B)
- ADAMTS7 (ADAM metallopeptidase with thrombospondin type 1 motif 7)
- MEOX2 (mesenchyme homeobox 2)
- COPS7B (COP9 signalosome subunit 7B)
- MAD2L2 (mitotic arrest deficient 2 like 2)
- TRIL (TLR4 interactor with leucine rich repeats)
- FGF23 (fibroblast growth factor 23)
- SMARCB1 (SWI/SNF related BAF chromatin remodeling complex subunit B1)
- PPEF1 (protein phosphatase with EF-hand domain 1)
- COL25A1 (collagen type XXV alpha 1 chain)
- ATXN7L2 (ataxin 7 like 2)
- CRYBB2 (crystallin beta B2)
- B3GALT1 (beta-1,3-galactosyltransferase 1)
- TSHZ2 (teashirt zinc finger homeobox 2)
- NPW (neuropeptide W)
- LHFPL6 (LHFPL tetraspan subfamily member 6)
- COL13A1 (collagen type XIII alpha 1 chain)
- ZIC1 (Zic family zinc finger 1)
- MMP16 (matrix metallopeptidase 16)
- BOC (BOC cell adhesion associated, oncogene regulated)
- PCOLCE (procollagen C-endopeptidase enhancer)
- CCDC77 (coiled-coil domain containing 77)
- MIF (macrophage migration inhibitory factor)
- ZNF232 (zinc finger protein 232)
- SLC35F4 (solute carrier family 35 member F4)
- RNF212 (ring finger protein 212)
- EPYC (epiphycan)
- FSTL5 (follistatin like 5)
- TNMD (tenomodulin)
- CALHM5 (calcium homeostasis modulator family member 5)
- LPAR1 (lysophosphatidic acid receptor 1)
- TMEM240 (transmembrane protein 240)
- FBXO24 (F-box protein 24)
- MEOX1 (mesenchyme homeobox 1)
- GAS2 (growth arrest specific 2)
- FBN2 (fibrillin 2)
- CPXM1 (carboxypeptidase X, M14 family member 1)
- CWC27 (CWC27 spliceosome associated cyclophilin)
- IL17RD (interleukin 17 receptor D)
- OR8B8 (olfactory receptor family 8 subfamily B member 8)
- TRIB2 (tribbles pseudokinase 2)
- THBS4 (thrombospondin 4)
- PCDH18 (protocadherin 18)
- OR5M1 (olfactory receptor family 5 subfamily M member 1)
- SOX11 (SRY-box transcription factor 11)
- SERPINH1 (serpin family H member 1)
- RERGL (RERG like)
- TCF4 (transcription factor 4)
- CCN4 (cellular communication network factor 4)
- GOLGA8F (golgin A8 family member F)
- FAM43B (family with sequence similarity 43 member B)
- ADAMTS9 (ADAM metallopeptidase with thrombospondin type 1 motif 9)
- ZNF286A (zinc finger protein 286A)
- LRFN5 (leucine rich repeat and fibronectin type III domain containing 5)
- IGFBP2 (insulin like growth factor binding protein 2)
- TEX47 (testis expressed 47)
- EBF2 (EBF transcription factor 2)
- CFAP44 (cilia and flagella associated protein 44)
- H2BC14 (H2B clustered histone 14)
- OR8B4 (olfactory receptor family 8 subfamily B member 4)
- NINJ2 (ninjurin 2)
- ENOX1 (ecto-NOX disulfide-thiol exchanger 1)
- DCHS1 (dachsous cadherin-related 1)
- ODAD2 (outer dynein arm docking complex subunit 2)
- WNK1 (WNK lysine deficient protein kinase 1)
- LAMA2 (laminin subunit alpha 2)
- DCAF12L2 (DDB1 and CUL4 associated factor 12 like 2)
- MTX3 (metaxin 3)
- MYL10 (myosin light chain 10)
- SCX (scleraxis bHLH transcription factor)

Set: LINC00377
